U2-type catalytic step 2 spliceosome
Saccharomyces cerevisiae S288C, Gene Ontology annotations

A spliceosomal complex that contains the U2, U5 and U6 snRNPs bound to a splicing intermediate in which the first catalytic cleavage of the 5' splice site has occurred. The precise subunit composition differs significantly from that of the catalytic step 1, or activated, spliceosome, and includes many proteins in addition to those found in the U2, U5 and U6 snRNPs.

Identifier: GO:0071007
Synonyms: major catalytic step 2 spliceosome
Parent terms: is a U2-type spliceosomal complex; is a catalytic step 2 spliceosome
Aspect: cellular component
Evidence codes: IBA biological aspect of ancestor; IDA direct assay; IEA electronic annotation; IMP mutant phenotype

Genes annotated directly (11):
- SYF1 (mRNA splicing protein SYF1): part of, IDA PMID:11105756; IBA
- PRP16 (DEAH-box RNA helicase PRP16): part of, IDA PMID:1825134
- SNU114 (U5 snRNP GTPase SNU114): part of, IBA
- ISY1 (Isy1p): part of, IDA PMID:10094305
- CLF1 (Clf1p): part of, IDA PMID:11105756; IBA
- YJU2 (mRNA splicing protein YJU2): part of, IDA PMID:23438600; IEA
- CWC2 (active spliceosome conformation promoter CWC2): part of, IDA PMID:19435883; IBA
- SYF2 (Syf2p): part of, IDA PMID:11105756
- PRP22 (DEAH-box ATP-dependent RNA helicase PRP22): part of, IMP PMID:9524130
- ECM2 (Pre-mRNA-splicing factor ECM2): part of, IBA
- PRP45 (mRNA splicing protein PRP45): part of, IDA PMID:12554883
